GO term: Cvt vesicle membrane
Species: Saccharomyces cerevisiae S288C
Database: Gene Ontology annotations
Description: Either of the two lipid bilayers surrounding a Cvt vesicle, a vesicle that functions in the cytoplasm-to-vacuole targeting (Cvt) pathway.
Identifier: GO:0033110
Synonyms: cytoplasm to vacuole targeting vesicle membrane; cytoplasm-to-vacuole targeting vesicle membrane
Parent terms: is a cytoplasmic vesicle membrane; part of Cvt vesicle
Aspect: cellular component
Evidence codes: IEA electronic annotation

Genes annotated directly (1):
- ATG8 (ubiquitin-like protein ATG8): located in, IEA
